filopodium
Canis lupus familiaris, Gene Ontology annotations

Thin, stiff, actin-based protrusion extended by the leading edge of a motile cell such as a crawling fibroblast or amoeba, or an axonal or dendritic growth cone, or a dendritic shaft.

Identifier: GO:0030175
Parent terms: is a actin-based cell projection
Child terms with annotated genes: filopodium membrane (10); filopodium tip (14)
Aspect: cellular component
Evidence codes: IBA biological aspect of ancestor; IEA electronic annotation; ISS sequence or structural similarity

Genes annotated directly (5):
- KITLG (KIT ligand): located in, ISS; IEA
- PDPN (podoplanin): located in, ISS
- PODXL (podocalyxin like): located in, IEA; ISS
- RDX (radixin): is active in, IBA
- SAMD14 (sterile alpha motif domain containing 14): is active in, IBA

Genes annotated directly: located in, IEA (30):
ABI1, ABI2, ACP3, ACTN2, ADGRA2, BAIAP2, CD302, CDK5, DAG1, DYNC1H1, DYNC2I2, ENAH, FARP1, IGF2BP1, INPPL1, MTM1, MYO10, MYO1G, MYO3A, MYO6, NGDN, NHERF1, RAPGEF3, RIPOR2, SHTN1,
SPEF1, TENM2, TUBB3, TWF2, VIL1

Genes annotated directly: is active in, IBA | located in, IEA (8):
ERMN, EZR, FSCN1, FSCN3, GPM6A, NF2, PALM, PPP1R9B

Further genes annotated to more specific terms (18):
- FMR1 (Fragile X messenger ribonucleoprotein 1)
- ITGAV (integrin subunit alpha V)
- MORN4 (MORN repeat containing 4)
- SYNE2 (spectrin repeat containing nuclear envelope protein 2)
- CIB1 (calcium and integrin binding 1)
- VASP (vasodilator stimulated phosphoprotein)
- FZD9 (frizzled class receptor 9)
- FZD3 (frizzled class receptor 3)
- OSBPL3 (oxysterol binding protein like 3)
- UBE2K (ubiquitin conjugating enzyme E2 K)
- GAP43 (growth associated protein 43)
- ITGA3 (integrin subunit alpha 3)
- MYO3B (myosin IIIB)
- AP2A1 (adaptor related protein complex 2 subunit alpha 1)
- EPHB1 (EPH receptor B1)
- AVIL (advillin)
- ABITRAM (actin binding transcription modulator)
- ANTXR1 (ANTXR cell adhesion molecule 1)
